Holt-Oram syndrome
Danio rerio, Alliance of Genome Resources disease annotations

A syndrome characterized by congenital anomalies located in heart and located in upper limb.

Identifier: DOID:0060468
Synonyms: atriodigital dysplasia; Atrio-Digital Syndrome; Cardiac-Limb Syndrome; Cervico-Oculo-Acoustic Syndrome; CervicoOculoAcoustic Syndrome; Heart-hand syndrome
Parent terms: is a autosomal dominant disease; is a congenital heart disease; is a atrial heart septal defect; is a syndrome; is a Congenital Upper Extremity Deformities; is a Multiple Abnormalities; is a Lower Extremity Deformities, Congenital
Evidence codes: IEA electronic annotation; TAS traceable author statement

Associated genes (3):
- sall4 (spalt-like transcription factor 4): implicated via orthology, IEA based on SALL4 (Hsa)
- tbx5a (T-box transcription factor 5a): implicated, TAS PMID:12223419; TAS PMID:26657204; TAS (m21) PMID:12223419 | implicated via orthology, IEA based on TBX5 (Hsa), Tbx5 (Mmu)
- tbx5b (T-box transcription factor 5b): implicated via orthology, IEA based on TBX5 (Hsa), Tbx5 (Mmu)
